Organism: Homo sapiens
Source: Enrichr library BioPlex 2017
Set type: proteins that physically interact with the named protein or belong to its complex
Resource: http://bioplex.hms.harvard.edu/

Genes (12):
COL6A2, COL5A1, COL2A1, COL4A1, COL4A2, COL14A1, FN1, COL6A1, SCARA3, TIMP1, COL18A1, COL12A1

Set: MMP9
